Gene set: PMC5728719-elife-28415-fig2-data1.xlsx-13 Front V 13 Leader DE Dn txt-Name
Species: Homo sapiens
Database: Enrichr library Rummagene signatures
Study: PMC5728719
Set type: gene sets mined from supplementary tables of open-access papers
Resource: https://rummagene.com/

Labelled down (54):
FAM81A, PKDREJ, SLITRK5, RRAD, PPP1R1C, MATN1, HBZ, SCGN, PKP1, MDGA2, COL7A1, IGSF1, TMEM255B, KIT, WSCD2, TRPV4, ERBB4, SYT8, SLC26A4, OBSCN, HTRA3, CASQ2, ANKRD33B, BBOF1, SLCO4A1,
IL16, ZBBX, KERA, RUSC2, FMOD, BAIAP2L2, SUSD3, CFAP70, PSD2, CWH43, NR5A1, KCNA5, NR4A2, AMPH, ENTPD3, KCND2, CPEB4, ELF3, CHMP4C, PHC3, BPIFB3, CCDC170, AGBL1, BCO2, ATP7B,
CHRDL2, TAFA1, IL20RA, MGP
